Transcription factor: NR1I3 (nuclear receptor subfamily 1 group I member 3)
Species: Homo sapiens
Database: TFLink, small- and large-scale evidence

Targets (5):
- UGT1A1 (UDP glucuronosyltransferase family 1 member A1)
- CYP2C9 (cytochrome P450 family 2 subfamily C member 9)
- SULT2A1 (sulfotransferase family 2A member 1)
- CYP2C19 (cytochrome P450 family 2 subfamily C member 19)
- CYP2B6 (cytochrome P450 family 2 subfamily B member 6)
